# spermidine biosynthetic process

Organism: Homo sapiens
Source: Gene Ontology annotations
Aspect: biological process
Evidence codes: IBA biological aspect of ancestor; IDA direct assay; IEA electronic annotation

The chemical reactions and pathways resulting in the formation of spermidine, N-(3-aminopropyl)-1,4-diaminobutane.

Genes annotated directly (3):
- AMD1 (adenosylmethionine decarboxylase 1): involved in, IEA; IBA
- ODC1 (ornithine decarboxylase 1): involved in, IEA
- SRM (spermidine synthase): involved in, IDA PMID:17585781; IBA; IEA

Identifier: GO:0008295
Synonyms: spermidine anabolism; spermidine biosynthesis; spermidine formation; spermidine synthesis
Parent terms: is a polyamine biosynthetic process; is a spermidine metabolic process
